SIN3-ING1b complex II
Homo sapiens, Harmonizome dataset CORUM Protein Complexes

Link: http://mips.helmholtz-muenchen.de/genre/proj/corum/complexdetails.html?id=739
Set type: protein complex
Association: protein-protein complex associations from curated complexes
Measurement: association by literature curation

Genes (16):
ARID4B, SIN3A, SAP30, SMARCB1, HDAC2, SAP18, ACTL6A, SMARCC2, ING1, RBBP7, SMARCC1, ARID1A, SMARCA4, RBBP4, HDAC1, SMARCD1
